Organism: Mus musculus
Source: miEAA, miRWalk GO mature

microRNAs (18):
mmu-let-7b-5p mmu-miR-125b-5p mmu-miR-134-5p mmu-miR-136-5p mmu-miR-149-5p mmu-miR-181a-5p mmu-miR-190a-5p mmu-miR-19b-3p mmu-miR-26a-5p mmu-miR-297a-5p mmu-miR-30e-5p mmu-miR-324-5p mmu-miR-326-3p mmu-miR-425-5p mmu-miR-466h-5p mmu-miR-758-3p mmu-miR-7b-5p mmu-miR-9-5p

microRNA set: GO0044295 axonal growth cone
